Gene list: mitotic DNA integrity checkpoint (GO:0044774)
Species: Caenorhabditis elegans
Database: WormEnrichr library Coexpression Predicted GO Biological Process 2018
Set type: genes predicted for the term from their co-expression with genes already linked to it

Genes (157):
ani-1, ani-2, apc-1, apc-17, aptf-3, ari-1.4, aspm-1, athp-2, atl-1, bmk-1, C17G10.1, cdt-2, ced-3, cep-1, cgh-1, cku-70, clk-2, coh-3, coh-4, cpar-1, cpb-3, cpg-1, cye-1, cyp-31A3, czw-1,
dna-2, drp-1, ect-2, egg-4, egg-5, ego-1, elli-1, eri-1, F25G6.9, F26F2.7, F52C6.3, F56D2.2, gla-3, gld-3, glh-2, glp-1, gon-14, gon-4, hat-1, hcp-1, hcp-2, hcp-4, him-1, him-17, hira-1,
hrde-1, hsr-9, htp-3, icp-1, ifet-1, ima-1, ima-2, imb-2, imb-3, immt-2, ints-2, isw-1, K12D12.5, kca-1, klp-18, klp-19, let-99, lex-1, lin-5, M04F3.5, mcm-10, mcm-4, meg-4, mel-28, met-2,
mex-1, mre-11, mrp-4, mrp-7, msh-2, msh-5, msh-6, mus-101, mut-14, mut-7, nasp-2, nmy-2, nop-1, nos-1, npp-10, npp-14, npp-15, npp-21, npp-3, npp-6, npp-9, ntl-2.2, orc-1, par-3, par-4,
parg-1, pash-1, pgap-1, plk-1, pold-1, pole-1, polq-1, prg-1, puf-3, puf-5, puf-8, rcor-1, rga-3, rme-2, rnp-8, rnr-1, rod-1, rpn-2, rrf-3, rtel-1, scc-1, sep-1, set-9, sin-3, sinh-1,
smc-4, smgl-2, snpc-1.2, spd-1, spd-2, spd-5, spt-16, srgp-1, such-1, sun-1, T16G12.6, tbc-2, tbcd-1, tim-1, tpp-2, tra-2, uba-2, ubq-1, ubr-5, ufd-3, ulp-2, usip-1, usp28, wago-4, wee-1.3,
wrn-1, xpf-1, Y57A10A.31, zif-1, zwl-1, zyg-12, zyg-9
